microRNA set: negative regulation of voltage-gated calcium channel activity (GO:1901386)
Species: Mus musculus
Database: miEAA, GO Annotations indirect mature

microRNAs (25):
mmu-let-7b-5p mmu-miR-124-3p mmu-miR-136-5p mmu-miR-140-5p mmu-miR-146a-5p mmu-miR-17-5p mmu-miR-181a-5p mmu-miR-190a-5p mmu-miR-19b-3p mmu-miR-205-5p mmu-miR-208a-5p mmu-miR-219a-5p mmu-miR-24-3p mmu-miR-26a-5p mmu-miR-3086-5p mmu-miR-30e-5p mmu-miR-324-3p mmu-miR-340-5p mmu-miR-34b-5p mmu-miR-425-5p mmu-miR-499-5p mmu-miR-592-5p mmu-miR-669n mmu-miR-712-5p mmu-miR-9-5p
